Organism: Homo sapiens
Source: miEAA, miRWalk GO mature

microRNAs (28):
- hsa-let-7b-5p
- hsa-miR-1-3p
- hsa-miR-103a-3p
- hsa-miR-124-3p
- hsa-miR-125b-5p
- hsa-miR-138-5p
- hsa-miR-148b-3p
- hsa-miR-16-5p
- hsa-miR-181a-5p
- hsa-miR-182-5p
- hsa-miR-18a-3p
- hsa-miR-18a-5p
- hsa-miR-192-5p
- hsa-miR-193b-3p
- hsa-miR-203a-3p
- hsa-miR-204-5p
- hsa-miR-215-5p
- hsa-miR-25-3p
- hsa-miR-31-5p
- hsa-miR-335-5p
- hsa-miR-338-3p
- hsa-miR-34a-5p
- hsa-miR-484
- hsa-miR-545-3p
- hsa-miR-615-3p
- hsa-miR-630
- hsa-miR-9-5p
- hsa-miR-92a-3p

microRNA set: GO0035414 negative regulation of catenin import into nucleus
